Organism: Saccharomyces cerevisiae S288C
Source: Gene Ontology annotations
Aspect: biological process
Further genes annotated only to more specific terms: 306
Evidence codes: IEA electronic annotation

Genes annotated directly (1):
- YCF1 (ATP-binding cassette glutathione S-conjugate transporter YCF1): involved in, IEA

GO term: homeostatic process
Any biological process involved in the maintenance of an internal steady state. Homeostasis allows cells and organisms to maintain stable internal conditions despite varying external conditions.
Identifier: GO:0042592
Synonyms: homeostasis
Parent terms: is a biological_process
Child terms with annotated genes: cellular homeostasis (262); chemical homeostasis (271)
